Gene set: Episodic ataxia
Species: Homo sapiens
Database: Enrichr library Rare Diseases AutoRIF ARCHS4 Predictions
Set type: genes associated with a disease
Resource: https://amp.pharm.mssm.edu/geneshot/

Genes (200):
PRKCE, ADGRB2, APBB1, CASKIN1, SYT7, ARHGEF25, TMOD2, KIF5A, SLC17A7, CTIF, VAMP2, NAPB, SEPTIN4, CAMTA2, PDZD4, JPH3, MAPK8IP2, TOM1L2, PREPL, CPLX1, NPTXR, SNAP25, FAM163B, NCS1, RUNDC3A,
BSN, NDRG4, NDRG2, CALM1, CLCN4, HCN2, CAMK2B, SLC6A1, SEPTIN5, THRA, KCNH3, KCNQ2, RASGRF1, CLSTN3, CAMK2A, KLC2, SYN2, PACSIN1, GABRG2, SYNPR, GDI1, GRIN1, SLC1A2, PHF24, IDS,
TMEM59L, OLFM1, DNAJC6, UNC5A, TEF, RAB3A, CDK5R2, STXBP1, ADAM11, PPFIA4, SYT1, SLC8A2, VSNL1, SNAP91, GPRC5B, DIRAS1, TMEM151B, PI4KA, CCK, PPP3R1, ADORA1, B3GAT1, PNMA8B, MCF2L, PITPNM3,
KIAA0513, COBL, PHYHIP, SLC12A5, KCNC3, SLC6A7, NRXN2, KNDC1, YWHAG, CA11, SCN2B, GABRA1, ATP1A3, ATP2B2, GABBR1, SULT4A1, CNTNAP1, CADM3, CEND1, SLC6A17, KCNS1, SCN4B, ASPNAT, KCNA2, HAPLN4,
IQSEC3, NRGN, GNAO1, FAIM2, SCAMP5, MAPT, CALM3, YWHAH, SYN1, SNCB, HPCA, EPB41L1, KIF1A, CLIP3, ATP2B3, SYNGR1, PAQR6, DNAJB2, PSD, MTURN, PPP2R2C, RIMS3, SV2A, PEX5L, TUBB4A,
GAS7, CPNE6, GRIN2A, DLGAP1, AGAP2, KCNC1, MAP3K10, SV2B, SLC25A23, ZNF365, KCNJ4, LMTK3, RBFOX1, KIF3C, APLP1, DIRAS2, CHRM1, SNPH, ADCY1, LYNX1, BCL2L2, SLC22A17, CAMKK2, GALNT17, PIP5K1C,
PRKCZ, UNC13A, ADAM22, RP5-1187M17.10, FBXL16, CPLX2, PKD1, CHD5, GABRD, LGI3, BRSK1, DLG4, NCDN, SPTAN1, ABCA2, PPFIA3, CHN1, CAMK2N1, PRKAR1B, KCNT1, SPTBN4, MAP1A, RAB6B, MAPRE3, RAP1GAP,
AK5, DNM1, SYP, PLEKHB1, STX1B, NFASC, PCDHGC5, SCN1B, TPPP, TSPAN7, PRKCG, KCNJ9, MBP, RAPGEF4, CABP1, NPTX1, LONRF2, DDN, HPCAL4, FAM131B, DOCK3, RPH3A, MAPK8IP1, NGEF, SRCIN1
